Relations of Homo sapiens LTBR in MSigDB transcription factor motif sets, through Pathway Commons

LTBR has its expression controlled by ARNT; ETS1; ETS2; ETV4; ETV7; GABPA; GABPB2; KAT2B; MAZ; MYC; SP1.